# psoriasis 1

Organism: Homo sapiens
Source: Rat Genome Database disease ontology annotations
Evidence codes: IAGP association of genotype and phenotype

A psoriasis that has material basis in variation in the HLA-C gene on chromosome 6p21.33.

Genes annotated directly (1):
- HLA-C (major histocompatibility complex, class I, C): susceptibility, IAGP from OMIM

Identifier: DOID:0111286
Synonyms: PSORIASIS 1, SUSCEPTIBILITY TO; Psoriasis Susceptibility 1; PSORS1
Parent terms: is a psoriasis
